# MYO5C

Organism: Homo sapiens
Source: Enrichr library BioPlex 2017
Set type: proteins that physically interact with the named protein or belong to its complex
Resource: http://bioplex.hms.harvard.edu/

Genes (20):
- AVIL (advillin)
- CDC16 (cell division cycle 16)
- CDH5 (cadherin 5)
- CREB3 (cAMP responsive element binding protein 3)
- CRYL1 (crystallin lambda 1)
- DKK3 (dickkopf Wnt signaling pathway inhibitor 3)
- DQX1 (DEAQ-box RNA dependent ATPase 1)
- DTNBP1 (dystrobrevin binding protein 1)
- GMNN (geminin DNA replication inhibitor)
- JADE2 (jade family PHD finger 2)
- MOAP1 (modulator of apoptosis 1)
- P4HA2 (prolyl 4-hydroxylase subunit alpha 2)
- PEX19 (peroxisomal biogenesis factor 19)
- PPP6R2 (protein phosphatase 6 regulatory subunit 2)
- SCP2 (sterol carrier protein 2)
- SPDEF (SAM pointed domain containing ETS transcription factor)
- TMOD1 (tropomodulin 1)
- TMOD3 (tropomodulin 3)
- TMOD4 (tropomodulin 4)
- TULP2 (TUB like protein 2)
